# Cell cycle Homo sapiens P00013

Organism: Homo sapiens
Source: Enrichr library Panther 2016
Set type: genes taking part in a curated pathway
Resource: http://www.pantherdb.org/pathway/

Genes (16):
- ANAPC10 (anaphase promoting complex subunit 10)
- ANAPC2 (anaphase promoting complex subunit 2)
- CCND2 (cyclin D2)
- CCND3 (cyclin D3)
- CCNE1 (cyclin E1)
- CCNE2 (cyclin E2)
- CINP (cyclin dependent kinase 2 interacting protein)
- PSMD11 (proteasome 26S subunit, non-ATPase 11)
- PSMD12 (proteasome 26S subunit, non-ATPase 12)
- PSMD13 (proteasome 26S subunit, non-ATPase 13)
- PSMD14 (proteasome 26S subunit, non-ATPase 14)
- PSMD3 (proteasome 26S subunit, non-ATPase 3)
- PSMD4 (proteasome 26S subunit ubiquitin receptor, non-ATPase 4)
- PSMD7 (proteasome 26S subunit, non-ATPase 7)
- PSME3 (proteasome activator subunit 3)
- RPA3 (replication protein A3)
